axonal transport of mitochondrion
Mus musculus, Gene Ontology annotations

The directed movement of mitochondria along microtubules in nerve cell axons.

Identifier: GO:0019896
Synonyms: axon transport of mitochondria
Parent terms: is a mitochondrion transport along microtubule; is a axonal transport
Child terms with annotated genes: anterograde axonal transport of mitochondrion (6); retrograde axonal transport of mitochondrion (3)
Aspect: biological process
Evidence codes: IBA biological aspect of ancestor; IDA direct assay; IEA electronic annotation; IMP mutant phenotype; ISO sequence orthology; ISS sequence or structural similarity

Genes annotated directly (12):
- Spast (spastin): involved in, IMP PMID:19453301
- Sybu (syntabulin (syntaxin-interacting)): involved in, IBA; ISO; IEA
- Nefl (neurofilament, light polypeptide): involved in, IEA; ISO
- Map6 (microtubule-associated protein 6): involved in, ISO
- Nefh (neurofilament, heavy polypeptide): involved in, IEA; ISO
- Uchl1 (ubiquitin carboxy-terminal hydrolase L1): acts upstream of or within, IMP (occurs in sensory neuron; occurs in gracilis muscle) PMID:2558488
- Hsbp1 (heat shock factor binding protein 1): involved in, IEA; ISO
- Hdac6 (histone deacetylase 6): involved in, ISO; IEA
- Armcx3 (armadillo repeat containing, X-linked 3): acts upstream of or within, IDA (occurs in hippocampal neuron) PMID:22569362 | involved in, IBA
- Trak1 (trafficking protein, kinesin binding 1): involved in, ISO
- Hif1a (hypoxia inducible factor 1, alpha subunit): involved in, ISS; IEA; ISO
- Mgarp (mitochondria localized glutamic acid rich protein): involved in, IMP PMID:19528298

Genes annotated directly: involved in, IBA (4):
- Armcx6 (armadillo repeat containing, X-linked 6)
- Armc10 (armadillo repeat containing 10)
- Armcx1 (armadillo repeat containing, X-linked 1)
- Armcx2 (armadillo repeat containing, X-linked 2)

Further genes annotated to more specific terms (7):
- Actr10 (ARP10 actin-related protein 10)
- Agbl4 (ATP/GTP binding protein-like 4)
- Agtpbp1 (ATP/GTP binding protein 1)
- Kif5a (kinesin family member 5A)
- Kif5b (kinesin family member 5B)
- Kif5c (kinesin family member 5C)
- Kifc2 (kinesin family member C2)
